# regulation of mitotic nuclear division (GO:0007088)

Organism: Caenorhabditis elegans
Source: WormEnrichr library GO Biological Process AutoRIF
Set type: genes linked to the term through PubMed papers that mention both

Genes (118):
air-2, ani-1, ani-2, ani-3, apc-1, atx-2, bir-1, bub-1, ccr-4, cdc-25.1, cdc-48.1, cdc-48.2, cdk-1, cdk-11.1, chn-1, cids-2, cki-1, cul-2, cul-3, cyb-3, cye-1, daf-16, daf-2, dlc-1, dli-1,
dpy-1, dpy-27, dpy-28, emb-27, F46C5.9, fbf-1, fbf-2, fem-3, fog-3, fzy-1, gei-17, gld-1, gld-3, glp-1, gpr-1, gpr-2, gsp-1, gsp-2, ham-3, hecd-1, him-10, hip-1, hpl-1, hpl-2, htp-3,
lab-1, let-711, let-99, lig-4, lin-23, lin-35, lin-37, lrr-1, mbk-2, mdh-1, mdl-1, mei-1, mei-2, mel-26, mel-28, mes-2, mes-3, mes-4, mes-6, mett-10, mex-5, mex-6, mif-2, mix-1, mxl-1,
ncl-1, nhr-23, npp-1, npp-11, npp-13, npp-3, npp-4, nud-1, pal-1, par-3, par-6, pie-1, ppfr-1, ppfr-4, pph-4.1, prom-1, puf-8, rfl-1, rsa-2, sao-1, sep-1, sgo-1, skp-1, smc-4, smo-1,
spat-1, swsn-2.2, sygl-1, tbb-1, tbb-2, tlk-1, ubc-9, ubxn-2, ubxn-3, ufd-1, ulp-1, ulp-4, unc-75, wapl-1, wee-1.3, zen-4, zyg-1, zyg-9
